complex cortical dysplasia with other brain malformations 12
Xenopus laevis, Alliance of Genome Resources disease annotations

A complex cortical dysplasia with other brain malformations characterized by severe to profound neurodevelopmental delay with absent speech, central hypotonia, peripheral spasticity, cortical visual impairment, and dysmorphic craniofacial features that has material basis in homozygous or compound heterozygous mutations in the CAMSAP1 gene on chromosome 9q34.

Identifier: DOID:0061141
Synonyms: CAMSAP1-RELATED NEURONAL MIGRATION DISORDER; CDCBM12; CORTICAL DYSPLASIA, COMPLEX, WITH OTHER BRAIN MALFORMATIONS 12
Parent terms: is a autosomal recessive disease; is a complex cortical dysplasia with other brain malformations
Evidence codes: IEA electronic annotation

Associated genes (2):
- camsap1.L (calmodulin regulated spectrin associated protein 1 L homeolog): implicated via orthology, IEA based on CAMSAP1 (Hsa)
- camsap1.S (calmodulin regulated spectrin associated protein 1 S homeolog): implicated via orthology, IEA based on CAMSAP1 (Hsa)
